Compound: Kinome_1982
Species: Homo sapiens
Database: DSigDB
Evidence: kinase inhibitor profiling, Roche panel

Targets (1):
- CSNK1D (casein kinase 1 delta): Ki 7.94328 nM
